# Stippled calcification in carpal bones

Organism: Homo sapiens
Source: Human Phenotype Ontology gene annotations

Point-shaped (punctate) calcifications affecting the carpal bones.

Genes with this phenotype in their diseases (2):
- EBP (EBP cholestenol delta-isomerase): X-linked chondrodysplasia punctata 2 (OMIM:302960)
- SLC34A2 (solute carrier family 34 member 2): Pulmonary alveolar microlithiasis (ORPHA:60025, very rare)

Identifier: HP:0004241
Synonyms: Punctate calcifications of carpals
Parent terms: is a Sclerosis of hand bone; is a Abnormal calcification of the carpal bones
